# positive

Organism: Homo sapiens
Source: Harmonizome dataset GeneRIF Biological Term Annotations
Set type: biological term
Association: gene-biological term associations from literature-supported statements describing functions of genes
Measurement: association by literature curation

Genes (1797):
ABCA1, ABCA2, ABCA3, ABCB1, ABCB11, ABCC1, ABCC3, ABCG2, ABCG5, ABL1, ABL2, ACACA, ACACB, ACADM, ACE, ACE2, ACHE, ACLY, ACP1, ACR, ACTA2, ACTG1, ACTR3, ACVR1B, ADA,
ADAM10, ADAM15, ADAM17, ADAM33, ADAMTS1, ADAMTS9, ADD1, ADGRE5, ADGRG6, ADIPOQ, ADIPOR1, ADM, ADORA2A, ADORA3, ADPGK, ADRB1, ADRB2, ADRB3, AFDN, AFG3L2, AFP, AGER, AGO2, AGR2, AGRP,
AGT, AGTR1, AGTR2, AHI1, AHSG, AIFM1, AIRE, AKAP12, AKAP13, AKR1C1, AKR1C2, AKT1, AKT2, ALB, ALCAM, ALDH1A1, ALDH1A2, ALDH1A3, ALDH2, ALDH5A1, ALK, ALOX15, ALOX15B, ALOX5, ALPL,
ALPP, AMACR, AMBP, AMPD1, AMY1A, ANG, ANGPT1, ANGPT2, ANKHD1, ANKRD17, ANO1, ANPEP, ANTXR1, ANXA1, ANXA2, AP2M1, APBB1, APC, APEX1, APLF, APLN, APOA1, APOA5, APOBEC3A, APOBEC3G,
APOC1, APOC3, APOD, APOE, APOH, APP, AQP1, AQP4, AR, ARAF, AREG, ARF1, ARG2, ARHGAP45, ARHGDIB, ARHGEF4, ARID1A, ARID4B, ARL8A, ARMS2, ARRB1, ARRB2, ASAH1, ASCL1, ASCL2,
ASPH, ASPM, ASPN, ATF4, ATG12, ATG16L1, ATG4B, ATM, ATOX1, ATP2A2, ATP5F1B, ATP7A, ATP7B, ATR, ATRX, ATXN2, ATXN3, ATXN7L3, AURKA, AVEN, AVP, AVPR1A, AXIN1, AXIN2, AXL,
B2M, BACE1, BACH1, BACH2, BAP1, BAX, BCAR1, BCL2, BCL2L1, BCL2L11, BCL2L12, BCL3, BCL6, BCR, BDKRB1, BDKRB2, BDNF, BECN1, BEST1, BGLAP, BGN, BIRC2, BIRC5, BIRC7, BLMH,
BMAL2, BMI1, BMP2, BMP3, BMPR2, BNIP3, BPIFA1, BRAF, BRAP, BRCA1, BRCA2, BRD4, BRS3, BSG, BTBD10, BTF3, BTK, C1QBP, C1S, C3, C4A, C4B, C5, C9orf72, CA1,
CA2, CA6, CA9, CACNA1C, CACNA1D, CADM1, CALB2, CALCA, CALCR, CALR, CAMK2G, CAMP, CASP1, CASP3, CASP5, CASP6, CASP8, CASP9, CASR, CAT, CAV1, CAV2, CBL, CBLB, CBX2,
CCDC50, CCDC6, CCDC88A, CCL17, CCL18, CCL2, CCL20, CCL22, CCL3, CCL5, CCN1, CCN2, CCN3, CCN4, CCNA2, CCNB1, CCND1, CCND2, CCNE1, CCNT1, CCR2, CCR5, CCR6, CD14, CD163,
CD1A, CD1E, CD200, CD200R1, CD22, CD24, CD27, CD274, CD276, CD28, CD34, CD36, CD38, CD40, CD40LG, CD44, CD47, CD5, CD55, CD63, CD68, CD74, CD79A, CD82, CD86,
CD8A, CD96, CD99, CDC25B, CDC25C, CDC42, CDC73, CDH1, CDH17, CDH2, CDH23, CDH3, CDH5, CDK1, CDK14, CDK2, CDK4, CDK5RAP3, CDK6, CDK7, CDK8, CDK9, CDKAL1, CDKL1, CDKN1A,
CDKN1B, CDKN1C, CDKN2A, CDKN2A-AS1, CDKN2B, CDT1, CDX2, CDX4, CDYL, CEACAM5, CEACAM6, CEBPA, CEP55, CERS1, CETP, CFAP251, CFH, CFHR1, CFHR3, CFL1, CFTR, CGA, CGB3, CHAF1A, CHD1L,
CHD7, CHEK1, CHEK2, CHGA, CHI3L1, CHIT1, CHL1, CHRNA7, CHRNB4, CHUK, CIB1, CIDEC, CIITA, CIP2A, CKM, CLDN1, CLDN4, CLDN5, CLDN6, CLDN7, CLEC4C, CLIC1, CLN5, CLN8, CLOCK,
CLU, CMA1, CNKSR1, CNN1, CNOT4, COIL, COL18A1, COL1A1, COL1A2, COL2A1, COL3A1, COL4A3, COMT, COPS5, CP, CPM, CR1, CR2, CREB1, CREB3, CREBZF, CRH, CRHR1, CRK, CRP,
CRTC1, CRTC3, CRYAA, CRYAB, CSE1L, CSF1, CSF2, CSF3, CSF3R, CSNK1A1, CSNK1E, CSNK2A1, CSNK2B, CSPG4, CTAG1B, CTLA4, CTNNA1, CTNNB1, CTNNBL1, CTNND1, CTNND2, CTSG, CTSL, CTSV, CTTN,
CUL1, CX3CR1, CXCL11, CXCL12, CXCL8, CXCL9, CXCR1, CXCR2, CXCR4, CYBA, CYLD, CYP11A1, CYP17A1, CYP19A1, CYP1B1, CYP2A6, CYP2C19, CYP2C8, CYP2D6, CYP2E1, CYP3A4, CYP4F2, CYTH2, CYTH3, D6S207E,
DAAM1, DAGLA, DAOA, DAPK1, DAPK3, DAXX, DAZ1, DBH, DCAF6, DCC, DCLRE1C, DCT, DCX, DCXR, DDIT3, DDX3X, DDX5, DEFA5, DEK, DES, DGKA, DHCR7, DHRSX, DHX58, DHX9,
DIABLO, DIAPH1, DICER1, DLG1, DLL1, DLX3, DMAP1, DMD, DNAJB1, DNASE2B, DNMT3A, DNMT3B, DNTT, DOK1, DOK2, DPAGT1, DPP4, DRD2, DRD3, DRD4, DSG1, DSG3, DSP, DUOX1, DUSP10,
DUSP16, DUSP6, DYSF, E2F1, EAF1, EAF2, EBAG9, EBNA1BP2, EDAR, EDN1, EDNRA, EGF, EGFR, EGLN1, EGLN2, EGLN3, EGR1, EGR3, EHD1, EIF2AK2, EIF2S1, EIF3E, EIF3F, EIF4E, EIF5A,
ELANE, ELAVL1, ELF1, ELN, EMILIN1, EMSY, EN2, ENG, ENO2, ENPP2, ENY2, EP300, EPAS1, EPCAM, EPHX1, EPO, EPOR, EPS8, ERBB2, ERBB3, ERBB4, ERCC1, ERCC2, ERCC3, ERCC5,
ERG, ERRFI1, ESR1, ESR2, ESRRA, ETS1, ETS2, ETV4, ETV6, EVI5, EWSR1, EZH2, EZR, F11, F2, F2R, F3, F5, F8, FAAH, FABP4, FAP, FAS, FASLG, FASN,
FBXW7, FCER1A, FCER2, FCGR3A, FCGR3B, FCN2, FCN3, FCRL3, FCRL4, FGA, FGF10, FGF2, FGF3, FGFR2, FGFR3, FHIT, FHL2, FIP1L1, FLG, FLII, FLOT2, FLT1, FLT3, FLT4, FMR1,
FOLH1, FOS, FOSL1, FOSL2, FOXA2, FOXG1, FOXL2, FOXM1, FOXN1, FOXO1, FOXO3, FOXO4, FOXP1, FOXP2, FOXP3, FOXQ1, FPR1, FRZB, FSCN2, FSHR, FST, FTCD, FTH1, FTL, FTO,
FTSJ1, FUBP1, FUBP3, FUCA1, FUT2, FUT3, FXYD5, FYB1, FZD1, FZD5, G3BP2, G6PD, GAB1, GABARAPL1, GABBR1, GABRA2, GABRB2, GABRE, GABRG2, GABRQ, GAD1, GAL, GALNT3, GAPDH, GAPDHS,
GAS6, GATA1, GATA3, GATA4, GATA6, GBP1, GCG, GCM1, GCM2, GCSAM, GDF5, GGT1, GH1, GHR, GHRH, GHRL, GIPR, GJA1, GJB1, GJB2, GLCE, GLI1, GLP1R, GLRA1, GLRX2,
GMNN, GNA11, GNAI1, GNAS, GNB1, GNB3, GNGT1, GOLM2, GP2, GP6, GPA33, GPC1, GPC3, GPR161, GPR37, GPR50, GPR68, GPX1, GRB10, GRHL2, GRIN2B, GRM6, GRN, GSK3B, GSN,
GSTM1, GSTO2, GSTP1, GSTT1, GYS2, GZMB, H19, H2AX, HAMP, HARS1, HAVCR1, HAVCR2, HBA1, HBG2, HCN4, HCRT, HDAC2, HDGF, HEATR3, HEMGN, HERC5, HEXA, HEXB, HEXIM1, HEXIM2,
HFE, HGF, HGS, HIF1A, HINT1, HIPK2, HLA-A, HLA-B, HLA-C, HLA-DPB1, HLA-DQA1, HLA-DQB1, HLA-DRB1, HLA-DRB4, HLA-E, HLA-F, HLA-G, HMGA1, HMGA2, HMGB1, HMGCR, HMGN2, HMGN5, HMMR, HMOX1,
HMOX2, HNRNPA2B1, HNRNPH1, HNRNPH1P3, HNRNPK, HOXA10, HOXA9, HOXB13, HOXB3, HOXC4, HP, HPGD, HPSE, HPSE2, HRAS, HSD11B1, HSD17B1, HSD17B7, HSF1, HSF4, HSP90AA1, HSP90AA2P, HSP90B1, HSPA4, HSPA5,
HSPB2, HSPB8, HSPD1, HTR1A, HTR1D, HTR2A, HTR4, IAPP, ICAM1, ICAM3, ICOS, ICOSLG, ID1, ID2, ID3, ID4, IDH1, IDH2, IDO1, IFIH1, IFITM1, IFN1@, IFNA1, IFNA2, IFNA5,
IFNB1, IFNG, IFNGR1, IFNL1, IFNL3, IFNLR1, IGES, IGF1, IGF1R, IGF2, IGF2BP1, IGF2BP3, IGFBP1, IGFBP2, IGFBP3, IGFBP7, IGHE, IGHMBP2, IGKV3-20, IKBKB, IKZF1, IKZF2, IKZF3, IL10, IL11,
IL12A, IL12B, IL13, IL17A, IL17RD, IL18, IL1A, IL1B, IL1R1, IL1R2, IL1RAPL2, IL1RN, IL2, IL21, IL22, IL23A, IL23R, IL2RA, IL2RB, IL3, IL31, IL32, IL4, IL6, IL7,
IL7R, ILF3, ILK, ING2, INHA, INS, INSIG2, INSM1, INSR, INSRR, IRF1, IRF3, IRF4, IRF8, IRS1, IRS2, ISCU, ISG15, ISL1, ITGA2B, ITGA3, ITGAM, ITGB1, ITGB2, ITGB3,
ITGB4, ITGB5, ITGB6, ITIH2, ITLN1, ITPR2, JAK2, JAK3, JUN, JUNB, JUP, KAT5, KAT7, KCNA3, KCND2, KCNE2, KCNH2, KCNIP3, KCNJ11, KCNJ13, KCNMA1, KCNQ1, KCTD20, KDM1A, KDM4B,
KDM4C, KDR, KEAP1, KHDRBS1, KIF11, KIF20A, KIF5B, KIR2DL1, KIR2DL3, KIR2DS1, KIR2DS2, KIR2DS3, KIR2DS4, KIR2DS5, KIR3DL1, KIR3DL2, KIR3DS1, KISS1, KISS1R, KIT, KITLG, KL, KLF5, KLF6, KLF8,
KLK10, KLK11, KLK14, KLK3, KLRB1, KLRC1, KLRG1, KLRK1, KMT2A, KMT2D, KPNA2, KPNA6, KRAS, KRT10, KRT13, KRT14, KRT17, KRT19, KRT20, KRT5, KRT6A, KRT6B, KRT7, KRT75, KRT8,
L1CAM, LAIR1, LAMP1, LAMP2, LAT, LCN2, LCP2, LCT, LEF1, LEP, LEPQTL1, LEPR, LGALS13, LGALS3, LGALS3BP, LGALS7, LGALS8, LGALS9, LGI4, LGMN, LGR5, LHX6, LILRA3, LIN28A, LIPC,
LNPEP, LPA, LPAR3, LRP1, LRP8, LRRC32, LRRFIP2, LRRK2, LTA, LTF, LYN, LYVE1, LYZ, MACROD1, MACROH2A1, MAD2L1, MAG, MAGEA4, MAGEC1, MAML2, MAML3, MAOA, MAP1LC3A, MAP1LC3B, MAP2,
MAP2K1, MAP2K2, MAP2K6, MAP3K1, MAP3K5, MAP4K1, MAPK1, MAPK14, MAPK3, MAPK8, MAPK9, MAPT, MARK3, MARK4, MAST2, MAVS, MB, MBL2, MBTPS1, MC1R, MC3R, MC4R, MCAM, MCL1, MCM2,
MCM4, MCM7, MCPH1, MCU, MDM2, MDM4, ME3, MECOM, MED18, MED28, MEFV, MEGF10, MEIS1, MELTF, MEPE, MET, MFGE8, MGMT, MICA, MICB, MICU1, MIF, MIOX, MIR1228, MIR124-1,
MIR126, MIR127, MIR133B, MIR137, MIR145, MIR155, MIR15B, MIR17, MIR17HG, MIR181B1, MIR181D, MIR182, MIR18A, MIR199B, MIR200A, MIR200B, MIR200C, MIR205, MIR21, MIR210, MIR217, MIR218-1, MIR221, MIR222, MIR25,
MIR27A, MIR302A, MIR32, MIR340, MIR34A, MIR452, MIR488, MIR504, MIR542, MIR659, MIRLET7A1, MIRLET7A3, MIRLET7B, MITF, MKI67, MLANA, MLC1, MLH1, MLLT10, MLLT3, MME, MMP1, MMP10, MMP12, MMP2,
MMP3, MMP7, MMP9, MND1, MOB1A, MPO, MRTFA, MS4A1, MSH2, MSI1, MSLN, MSN, MSR1, MSTN, MSX1, MT-ND4, MT1A, MT2A, MTA2, MTCH1, MTDH, MTHFR, MTOR, MUC1, MUC2,
MUC4, MUC5AC, MUC6, MUC7, MUM1, MUSK, MUTYH, MVK, MVP, MX1, MXD1, MYBL2, MYC, MYCN, MYD88, MYH11, MYH6, MYOC, MYOCD, MYOD1, MYOF, MYOG, NACA, NADSYN1, NAMPT,
NANOG, NAPSA, NBN, NCAM1, NCF2, NCOA3, NCOR2, NCSTN, NDRG1, NEDD8, NEDD9, NEK2, NES, NEU3, NEWENTRY, NF1, NFATC1, NFATC2, NFE2, NFE2L2, NFKB1, NGF, NGFR, NKX2-1, NKX2-2,
NKX2-3, NKX2-5, NKX3-1, NLGN4X, NLRC5, NLRP3, NLRP7, NME1, NOC3L, NOD2, NOS1, NOS2, NOS3, NOTCH1, NOTCH3, NOTCH4, NOX4, NPFFR2, NPM1, NPPB, NPY, NPY1R, NPY2R, NQO1, NR0B1,
NR0B2, NR1H2, NR2F1, NR2F2, NR3C1, NR5A1, NR5A2, NRAS, NRG1, NRG2, NRG4, NRXN3, NTF3, NTRK1, NTRK2, NTRK3, NUB1, NUCB2, NUP214, NUP98, NUPR1, NUTM1, NXNL1, NXNL2, OGG1,
OPA1, OPRD1, OPRK1, OPRM1, OPTN, ORAI1, ORC3, OSCAR, OTX1, OTX2, OXT, OXTR, P2RX1, P2RX3, P2RX7, P2RY11, P4HA1, PADI4, PAGR1, PAH, PAK1, PAK2, PAK6, PAPPA, PARK7,
PARP1, PARP2, PAWR, PAX2, PAX3, PAX4, PAX5, PAX6, PAX7, PAX8, PBK, PBX1, PCA3, PCAT4, PCBP1, PCDH11Y, PCNA, PCSK9, PCYT2, PDCD1, PDCD6IP, PDE4D, PDE5A, PDE6G, PDGFA,
PDGFB, PDGFRA, PDGFRB, PDPK1, PDPN, PDX1, PDYN, PEBP1, PECAM1, PER2, PER3, PGC, PGF, PGR, PHF6, PHF8, PIAS4, PIBF1, PICALM, PIK3CA, PIK3CB, PIM1, PIN1, PINK1, PINX1,
PIP, PIP5K1C, PIWIL1, PIWIL2, PJA2, PKD1, PKM, PLA2G2A, PLA2G4A, PLA2G6, PLAGL1, PLAT, PLAU, PLAUR, PLCB1, PLCB2, PLD1, PLD2, PLG, PLIN1, PLK1, PML, PNKD, PNPLA2, POLA1,
POLL, POLR2A, POMC, PON1, POT1, POU5F1, PPARA, PPARD, PPARG, PPBP, PPIB, PPM1D, PPP2CA, PPP2R2A, PPP2R2B, PPP2R5D, PPP4C, PRDM1, PRDX1, PREP, PRF1, PRKAA1, PRKCA, PRKCD, PRKCQ,
PRKD1, PRKDC, PRKN, PRL, PRLR, PRMT1, PRMT5, PRNP, PROC, PROCR, PROKR2, PROM1, PROS1, PROX1, PROZ, PRRC2A, PRUNE2, PSCA, PSMD10, PSMD9, PSME3, PTCH1, PTEN, PTF1A, PTGER3,
PTGS2, PTH, PTHLH, PTK2, PTP4A3, PTPA, PTPN1, PTPN11, PTPN2, PTPN22, PTPN6, PTPRC, PTPRE, PTPRJ, PTTG1, PTX3, PUM2, PXN, PYY, RAB11FIP4, RAB5A, RAB7A, RAC1, RAC2, RACGAP1,
RAD50, RAD51, RAD52, RADIL, RAF1, RAI1, RANBP2, RAP1A, RAPGEF1, RARA, RARB, RARRES2, RASA1, RASSF1, RASSF5, RB1, RBBP8, RBMY1A1, RBP2, RBP4, RBPJ, RDX, RELA, RELB, RELN,
REM2, REST, RET, RETN, RETNLB, REV1, RFWD3, RHEBL1, RHOA, RHOB, RHOC, RHOG, RIGI, RIOK3, RLIM, RLN2, RN7SK, RNASE2, RNASE3, RNASEL, RNF111, RNF114, RNF135, RNF146, ROCK1,
ROR2, RORA, RORC, ROS1, RPS6KA5, RPS6KB1, RRAS, RRM2, RTN2, RUNX1, RUNX1T1, RUNX2, RUNX3, RXRB, RXRG, RYR1, S100A1, S100A11, S100A4, S100A8, S100A9, S100B, S100P, SAA1, SALL4,
SATB1, SCAMP3, SCARB2, SCML1, SCN1A, SCN4B, SCN5A, SCN9A, SDC1, SDC2, SDC4, SDCBP, SELENBP1, SELENOS, SELL, SELP, SELPLG, SERBP1, SERPINA3, SERPINB5, SERPINB7, SERPINE1, SERPINF1, SERPING1, SFN,
SFTPA1, SFTPB, SFTPD, SGCE, SGK1, SGK3, SHBG, SHC1, SHH, SHOX, SIGLEC7, SIRT1, SIRT4, SIRT7, SIX3, SKIL, SLAMF1, SLC11A2, SLC19A1, SLC1A1, SLC22A4, SLC25A27, SLC26A4, SLC26A9, SLC28A1,
SLC2A1, SLC30A1, SLC30A6, SLC39A1, SLC39A6, SLC4A1, SLC5A5, SLC6A2, SLC6A3, SLC6A4, SLC7A5, SLC9A1, SLPI, SMAD3, SMAD4, SMARCC1, SMC3, SMN2, SMO, SNAI1, SNAI2, SNCA, SNCG, SNHG32, SNX1,
SOAT2, SOCS1, SOCS3, SOD1, SOD2, SOD3, SORT1, SOST, SOX10, SOX11, SOX14, SOX18, SOX2, SOX3, SOX4, SOX9, SP1, SP3, SPARC, SPAST, SPATA16, SPATA22, SPHK1, SPI1, SPP1,
SPRR2B, SPTA1, SQSTM1, SRA1, SRC, SRD5A1, SRD5A2, SREBF1, SRSF1, SRSF3, SRY, SSB, SSH1, SSTR1, SSTR2, SSTR3, ST6GALNAC4, STAMBPL1, STARD13, STAT1, STAT2, STAT3, STAT4, STAT5A, STAT5B,
STAT6, STC2, STIM1, STIP1, STK11, STK3, STRAP, SUFU, SULF2, SULT1A1, SULT1A2, SULT2A1, SUMO1, SUMO4, SYCP3, SYK, SYN2, TAC1, TACR1, TAGLN, TAGLN2, TAL1, TAP1, TARDBP, TAS1R2,
TBX21, TBXT, TCF3, TCF7L2, TCIM, TCL1A, TDG, TEK, TERF1, TERF2, TERT, TFAM, TFCP2L1, TFRC, TG, TGFB1, TGFBI, TGFBR2, TGIF1, TH, THAP12, THBS1, THEMIS2, THPO, THY1,
TIA1, TIAL1, TICAM1, TIMELESS, TIMP1, TIMP2, TINF2, TIPRL, TJP1, TK1, TKTL1, TLE1, TLN1, TLR1, TLR2, TLR3, TLR4, TLR5, TLR9, TMEM18, TMEM8B, TMPO, TMPRSS2, TNC, TNF,
TNFAIP3, TNFRSF10A, TNFRSF10B, TNFRSF10D, TNFRSF11A, TNFRSF11B, TNFRSF12A, TNFRSF1A, TNFRSF1B, TNFRSF4, TNFRSF8, TNFRSF9, TNFSF11, TNFSF12, TNFSF13, TNFSF13B, TNFSF4, TNIP2, TNKS, TNKS2, TNNI3, TNNT1, TNNT2, TNPO1, TNS2,
TOB1, TOMM40, TOP1, TOP2A, TOP3B, TOR2A, TOX3, TP53, TP63, TP73, TPH1, TPH2, TPM2, TPO, TPP2, TPPP, TPSAB1, TPT1, TRA, TRAF1, TRAF2, TRAF6, TRDV2, TREM1, TREM2,
TRGV9, TRIB2, TRIM22, TRIM32, TRIM33, TRIM44, TRIM5, TRIM8, TRPM2, TRPM4, TRPV6, TSC2, TSHR, TSLP, TTR, TUBB3, TWIST1, TXN, TXNIP, TYMP, TYMS, TYR, TYRP1, UBC, UBE2B,
UBE2S, UBE3A, UBP1, UCHL1, UCN, UGCG, UGDH, UGT1A6, UGT2B17, ULK3, UNC5A, UNC5D, USP2, USP21, USP22, USP28, USP4, USP8, UTRN, UTS2, VASP, VAV1, VAV2, VCAM1, VCL,
VDAC2, VDR, VEGFA, VEGFC, VEGFD, VIM, VIP, VIPR1, VIPR2, VKORC1, VNN2, VRK1, WBP11, WFS1, WNK1, WNK2, WNK3, WNT1, WNT10B, WRAP53, WT1, XPC, XRCC1, XRCC2, XRCC3,
XRCC4, XRCC5, XRCC6, YAP1, YWHAZ, YY1, ZAP70, ZBTB12, ZBTB7A, ZEB1, ZFP36, ZFYVE26, ZIC2, ZMAT3, ZMAT4, ZMYND11, ZNF148, ZNF282, ZNF322, ZNF582, ZNF622, ZNF804A
